# actomyosin structure organization (GO:0031032)

Organism: Drosophila melanogaster
Source: FlyEnrichr library GO Biological Process 2018
Set type: genes annotated to a Gene Ontology biological process

Genes (51):
Actn, ball, bru1, Bsg, bt, C3G, CanB2, CG34347, cher, cora, crb, Dg, dia, dnr1, fliI, fln, flr, Frmd5, how, hts, if, kon, l(2)efl, Lasp, mask,
Mhc, Mical, Mlc2, Mlp84B, mys, Obsc, Prm, rhea, Rok, rols, rt, Scgdelta, sls, spdi, Tm1, tmod, tn, tw, twi, up, wupA, yrt, Zasp52, Zasp66, Zasp67,
zip
